# Abnormal Somite Shape MP:0001691

Organism: Mus musculus
Source: Enrichr library MGI Mammalian Phenotype Level 4 2024
Set type: genes associated with a phenotype
Resource: http://www.informatics.jax.org/

Genes (53):
Rpl10a, Dll1, Hus1, Psen1, Nog, Shh, Isyna1, Pofut1, Furin, Tmem70, Pdhb, Sass6, Ctbp2, Vangl2, Zeb2, Sfr1, Otx2, Alg10, Nr6a1, Ift54, Ankmy2, Opa1, Tbx20, Has2, Cdh2,
Foxa2, Zmym2, Foxo1, Slc30a9, Rere, Atp1b3, Med12, Rad9a, Epb41l5, Aph1a, Pigq, Eng, Glmn, Vcan, Dll3, Flnc, Atp1b1, Krit1, Ror2, Ptk7, Hira, Rev3l, Tgds, Mib1, Foxc2,
Prkar1a, Ssbp3, Hes7
